Hermansky-Pudlak syndrome 10
Danio rerio, Alliance of Genome Resources disease annotations

A Hermansky-Pudlak syndrome characterized by infantile onset of immunodeficiency, oculocutaneous albinism, and severe neurologic impairment, including severely delayed global development and intractable seizures that has material basis in homozygous mutation in the AP3D1 gene on chromosome 19p13.

Identifier: DOID:0061300
Synonyms: AP3D1-RELATED CONDITION; HPS10
Parent terms: is a Hermansky-Pudlak syndrome
Evidence codes: IEA electronic annotation

Associated genes (1):
- ap3d1 (adaptor related protein complex 3 subunit delta 1): implicated via orthology, IEA based on AP3D1 (Hsa)
